# Periapical Diseases

Organism: Mus musculus
Source: Rat Genome Database disease ontology annotations
Evidence codes: IMP mutant phenotype; ISO sequence orthology

Diseases of the PERIAPICAL TISSUE surrounding the root of the tooth, which is distinguished from DENTAL PULP DISEASES inside the TOOTH ROOT.

Genes annotated directly (4):
- Ccr2 (C-C motif chemokine receptor 2): IMP PMID:20113782
- Cx3cl1 (C-X3-C motif chemokine ligand 1): ISO PMID:23829599
- Pdgfb (platelet derived growth factor subunit B): ISO PMID:17509411
- Tnfrsf11b (tumor necrosis factor receptor superfamily, member 11b (osteoprotegerin)): ISO PMID:21793936

Further genes annotated to more specific terms (9):
- Ccl2 (C-C motif chemokine ligand 2)
- Ccl7 (C-C motif chemokine ligand 7)
- Ccr3 (C-C motif chemokine receptor 3)
- Ciita (class II transactivator)
- Cxcr2 (C-X-C motif chemokine receptor 2)
- Elane (elastase, neutrophil expressed)
- Fgf2 (fibroblast growth factor 2)
- Il17a (interleukin 17A)
- Tbx21 (T-box 21)

Identifier: DOID:9002699
Synonyms: disease of periapical tissue; Periapical Disease; periapical tissue condition; periapical tissue disease; periapical tissue disorder
Parent terms: is a periodontal disease; is a Jaw Diseases
Child terms with annotated genes: periapical periodontitis (11); Radicular Cyst (1)
